mitochondrial complex III deficiency nuclear type 9
Homo sapiens, Rat Genome Database disease ontology annotations

A mitochondrial complex III deficiency that has material basis in homozygous mutation in the UQCC3 gene on chromosome 11q12.

Identifier: DOID:0080118
Synonyms: MC3DN9
Parent terms: is a mitochondrial complex III deficiency
Evidence codes: IAGP association of genotype and phenotype

Genes annotated directly (1):
- UQCC3 (ubiquinol-cytochrome c reductase complex assembly factor 3): IAGP from OMIM
